Head Tilt MP:0005191
Mus musculus, Enrichr library MGI Mammalian Phenotype Level 4 2024

Set type: genes associated with a phenotype
Resource: http://www.informatics.jax.org/

Genes (41):
Ankfn1, Ap1g1, Ap3d1, Atg4b, Atp6v0a4, Atp6v1b1, Bdnf, Bloc1s6, Cachd1, Cdh23, Chd7, Cyba, Dnajb9, Dst, Fgf3, Foxi1, FTL, Gfi1, Grid2, Hmx2, Kcne1, Lhfpl5, Tbx1, Myo15a, Myo6,
Myo7a, Ndufs4, Neurod1, Nox3, Noxo1, Nptn, Otog, Otop1, Pcdh15, S1pr2, Sele, Selp, Slc12a2, Slc26a4, Srrm4, Tbx10
